# ZNF540 (zinc finger protein 540)

Organism: Homo sapiens
Source: ChEA3 tissue library, fibroblast
Content: genes co-expressed with the factor in samples of this tissue

Co-expressed genes (300):
GS1-304P7.1, SIDT1, PGBDF, AC026954.6, RP11-460N20.4, SCN10A, AKR7L, NYAP2, SLC30A2, CEACAM22P, DGKB, KCNE1, RP11-307A17.2, PRSS40A, RPL7P8, TMEM105, ARHGAP15, TECRL, AL365202.1, DIRAS2, ZNF169, GGT6, UBE2Q2P2, RP11-572P18.1, ANKRD45,
ZNF345, WDR97, CFAP221, IKZF3, MEI1, SLIRP-OT1, RSPH10B, PLA2G2D, IL23R, BNIP3P28, MDS2, PTPN7, C2orf81, LRMDA, TBC1D27P, IYD, ZNF486, MYO1F, IGHVII-30-43, SENP7, CTC-281F24.3, RP11-347J14.4, FAM153B, ARL11, PRRG4,
RSPH10B2, LILRB1, RP11-339B9.1, SLC47A2, PCDHGA8, TASL, RASSF6, FER1L5, SLC13A5, RP5-1000K24.2, RP1L1, APOC1P1, STMND1, CFAP97D1, PTBP2, TNFSF14, DMBT1L1, TERB1, GYG2P1, RP11-231P20.2, AEBP2, AGXT, CDH17, DNAJB13, CSNK1A1,
PDE6A, GPR52, RCSD1, NOS2P3, TCF23, AC110926.4, CD163, NLRP12, RP13-198D9.4, VWA5B1, CLEC4M, MEFV, CLEC4C, AL353898.1, PNLIPRP1, BNIP3P37, LAMB4, YWHAQP5, TNFRSF9, SPATA6L, LYL1, AL645728.1, CTD-2521M24.4, G6PC1, ATP1A4,
VSTM1, RP11-48B14.1, PRR19, DNAAF1, SLC14A2, CABP4, FBXW10, HYAL4, NR1I3, CYP20A1, RP11-293D9.2, ESR2, RASGRP3, CEP57L1P1, INGX, RP11-536C10.3, ZNF283, MYLK3, ZNF568, SLC52A3, MKRN9P, LGALS4, TSLIG3C, OR4A14P, KCNC2,
CD22, KLC3, CTD-2547L16.3, LILRA6, ZNF599, TMC2, RP11-74M13.4, RP11-809N15.3, PYGM, ZNF674, CYP4F3, ZNF157, NCMAP, EYS, PIGBOS1, CTB-159G17.3, ADGRG2, SIGLEC10, CLEC7A, ENPP6, NPM1P19, C4BPB, RP11-507K13.6, POTEC, RP11-153M7.3,
HSPE1P10, CTB-134H23.3, GLIPR1L2, CR1, CFAP107, SLC15A2, MRLN, SEC14L4, SOX7, WNT9B, TOR1AIP2, BPIFB1, AC156455.2, SRGAP3, POU2AF1, FRRS1L, ACER1, RPL29P25, CACNB4, AC090154.1, ANXA13, MAP4K1, AC004824.1, AC004824.2, CH17-472G23.2,
CYP2B7P, MARCKS, MIER1, AC016712.1, VAV1, N4BP2L2, LILRB4, PLIN5, ETNPPL, FUT6, RP11-588D3.1, C9orf85, HSD11B1L, ANKLE1, CTCFL, NIM1K, RP11-177B4.1, RP11-417D4.1, ABHD1, TMEM192, CDC20B, CYP1A2, ST18, CCDC142, CCL22,
DUOX1, DRC8, AK7, EFCAB6, SMIM8, CAPZA1, ARHGDIG, RP11-583F2.1, TRAPPC3L, RP11-551L14.4, ZNG1A, TRPM6, FRMPD3, ZNF396, WBP2NL, AC131263.1, CYP46A1, HRH4, SGSM1, ATP6V0D2, ZIM3, TRPM8, TMEM50B, NECTIN4-AS1, STRC,
ZKSCAN3, TCERG1L, MZB1, HAMP, TRIM60P14, PPP2R5C, ANKRD36B, TMEM52B, PRR4, RP11-624J6.2, HTR3B, ZDHHC8BP, ANKRD36, TMEM35B, SMPD3, AOAH, COL28A1, NUP42, SFTPB, AC008759.1, SDS, AC007347.1, TRIM58, RGS13, C8orf34,
MDM4, RAP2B, RP11-270M14.1, RP11-484L7.2, CLLU1, POU5F1P6, RPS6P20, RPL17P22, CA6, GFI1B, GCSAML, FAM227A, CHN2, SLC47A1, MYO15A, OTUD6A, GZMK, AP002962.1, SLC26A8, SNX29P2, FGD5P1, FAM9C, VSIG1, CLEC3A, SLC19A3,
SEC14L6, TMPRSS2, CYTH4, RGPD5, AL354828.2, TSPYL1, GTF2IP7, TBL1XR1, UGT2A1, FNIP1, PLEKHD1, GP2, CYP2C9, LY9, BRDT, PPCS, SPN, PNPO, TRAPPC2, CH17-60O17.11, IGHVII-44-2D, CYP4F8, FRG1HP, TRIM73, SKP1
